# PMC8130821-NIHMS1656683-supplement-2.xlsx-SupTb2-Supplementary Table 2 The Discovery PWAS Of AD Integrating The ROS MAP Proteomes With The Jansen AD GWAS ROS1

Organism: Homo sapiens
Source: Enrichr library Rummagene kinases
Set type: gene sets mined from supplementary tables of open-access papers
Resource: https://rummagene.com/

Genes (1467):
AACS AADAT AAGAB AAK1 AAMDC AARS2 ABCA5 ABCB6 ABCB8 ABCB9 ABCC4 ABCC8 ABCG1 ABCG2 ABHD10 ABHD11 ABHD12 ABHD6 ACAA1 ACAA2 ACACA ACAD8 ACADM ACADS ACADSB
ACAP2 ACAT2 ACE ACO1 ACOT1 ACOT11 ACOT2 ACOT7 ACOT8 ACOX3 ACP1 ACP6 ACSF2 ACSF3 ACSS1 ACSS3 ACTN1 ACTR1B ACY3 ACYP1 ADA ADAP1 ADCK1 ADCY3 ADCY9
ADD1 ADD3 ADH5 ADHFE1 ADI1 ADK ADO ADPGK ADPRHL1 ADSL AFG1L AGL AIFM3 AK3 AK4 AK4P3 AK5 AKR1A1 AKR1C1 AKR1C2 AKR1C3 AKR1C4 AKR7A2 AKR7A3 AKR7L
ALAD ALCAM ALDH16A1 ALDH18A1 ALDH1A3 ALDH1B1 ALDH2 ALDH4A1 ALDH5A1 ALDH7A1 ALDH9A1 ALG1 ALG11 ALG1L2 ALG8 ALKBH4 ALKBH7 ALPL AMACR AMPD3 AMPH AMZ2 ANGEL1 ANKMY2 ANKRD16
ANKRD27 ANO5 ANO6 ANPEP ANXA11 ANXA3 ANXA5 ANXA6 AOC2 AP3D1 AP5M1 APIP APMAP APOL1 APOL2 APPL1 APPL2 APRT ARB2A ARHGAP12 ARHGAP21 ARHGAP25 ARHGAP32 ARHGAP44 ARHGEF10
ARHGEF25 ARHGEF37 ARL2BP ARL3 ARL6IP5 ARMC10 ARMC6 ARNT2 ARSA ARSB ART3 AS3MT ASAH1 ASAP2 ASL ASPH ASPHD1 ASRGL1 ASS1 ATE1 ATG4B ATG7 ATIC ATL3 ATP13A1
ATP13A2 ATP1B3 ATP23 ATP5PO AUH AVEN B3GAT3 B3GLCT B4GALNT1 BAIAP3 BBOX1 BCAN BCAT1 BCKDHA BCL2L13 BCS1L BDH1 BDH2 BID BLTP3A BLTP3B BLVRA BLVRB BNIP1 BOLA1
BORCS5 BORCS7 BPHL C1QBP C2CD2 C2CD2L C5 CA4 CAB39L CACNA2D2 CACNA2D3 CACNB3 CALCOCO1 CALU CAMK2G CAMKK1 CAMKK2 CAMLG CAND2 CANX CAPG CAPN2 CARHSP1 CARM1 CARMIL1
CARS2 CASP9 CAST CAT CBR1 CBR3 CBR4 CCDC127 CCDC25 CCDC90B CCDC91 CCDC92 CCDC93 CCM2 CCS CD200 CD274 CD38 CD53 CD82 CDA CDC16 CDC42BPA CDC42BPB CDH13
CDH6 CDK18 CDS2 CENPV CEP41 CERS1 CERS4 CES1 CES1P1 CFHR1 CFHR2 CGREF1 CHCHD6 CHGB CHI3L1 CHKB CHL1 CHMP1A CHN1 CHORDC1 CIAPIN1 CISD1 CISD2 CISD3 CKAP4
CLGN CLIP2 CLN5 CLYBL CMC2 CMPK1 CNNM2 CNPY2 CNPY4 CNTN5 CNTNAP3 CNTNAP3B CNTNAP3C COA6 COA7 COG6 COG7 COL25A1 COLGALT2 COMT COMTD1 COQ10A COQ3 COQ5 COQ6
COQ7 COQ9 CORO1C CORO2A CORO7 COX11 COX15 COX20 COX7A2L CPLX1 CPNE1 CPNE3 CPNE4 CPNE8 CPOX CPPED1 CPS1 CPT1A CPT2 CPVL CRAT CRELD2 CRK CRPPA CRTAC1
CRYBG3 CRYL1 CRYZ CS CSAD CSDC2 CSE1L CSPG4 CSRP2 CSTB CTBS CTNND1 CTPS1 CTSB CTSD CTSH CTSZ CTU2 CUL5 CWF19L1 CYB561 CYB5R3 CYBRD1 CYFIP1 CYP4F11
CYP4F12 CYP4F2 CYP4X1 CYP7B1 CYSTM1 CZIB D2HGDH DAAM1 DAGLB DARS2 DBNL DBR1 DBT DCAF6 DCAKD DCC DCK DCPH1 DCPS DCUN1D2 DCXR DDAH1 DDT DDTL DDX18
DDX51 DECR1 DECR2 DENND2B DENND4C DEPDC5 DEPTOR DGKA DGKG DGKQ DGLUCY DGUOK DHCR7 DHODH DHRS1 DHRS11 DHRS4 DHRS4L1 DHRS4L2 DHRS7 DHRS7B DHTKD1 DHX38 DIAPH1 DIP2B
DIS3L2 DISP2 DLD DLG1 DLGAP2 DMAC2L DNAJA4 DNAJB1 DNAJC10 DNAJC11 DNLZ DNM1 DNM3 DOC2A DPCD DPP10 DPP6 DPP7 DPYSL4 DPYSL5 DTYMK DUS2 DUSP19 DUSP23 DUSP3
EARS2 ECH1 ECHDC1 ECHS1 ECI1 ECI2 ECM1 EDC4 EEF1AKMT1 EEFSEC EFEMP1 EFHD2 EFNA3 EFR3A EGFR EHD4 EIF2AK4 EIF2B3 EIF2B5 EIF4E3 ELAPOR1 ELFN1 ELP1 ELP2 EMB
EMC1 EML1 EML2 EML4 EML6 ENDOG ENO1 ENO3 ENPP4 EOGT EPB41L2 EPDR1 EPHB2 EPHX1 EPHX2 EPM2A EPS8L2 ERAP1 ERICH5 ERLIN1 ERO1A ESD ESYT2 ETFA ETFB
ETFDH ETFRF1 ETHE1 ETNPPL EVI5L EXOC6 EXOC6B EXOG FAAH FABP1 FABP3 FAH FAHD2A FAHD2B FAIM2 FAM114A2 FAM120B FAM131B FAM162B FAM171A1 FAM177A1 FAM185A FAM221A FARP1 FARP2
FARS2 FARSB FAS FASTKD4 FASTKD5 FBLN7 FBP1 FCGBP FDPS FDX2 FDXR FECH FGGY FHIP2B FKBP15 FKBP1A FKBP1C FKBP2 FLAD1 FLNC FLOT2 FN3K FN3KRP FNBP1 FOLH1
FOLH1B FOXRED1 FPGT FSCN1 FSD1 FSD1L FUCA1 FUCA2 FUT8 FXN GAA GABRB2 GAK GALC GALM GALT GAMT GAN GANAB GART GATD1 GATD3 GBA2 GC GCA
GCAT GCDH GCLM GCSH GDE1 GDI2 GDPD1 GDPGP1 GFER GFM1 GFM2 GFRA1 GFUS GGA3 GGCT GGH GGPS1 GIMAP4 GIMAP8 GIPC1 GLB1 GLO1 GLRX GLRX3 GLRX5
GMFB GMPPB GMPR GMPS GNA12 GNA13 GNAQ GNB1L GNG8 GNPDA1 GNPTG GOLGA3 GOPC GOSR2 GOT2 GPC5 GPD1L GPNMB GPR180 GPR37L1 GPRIN3 GPSM1 GPT GPX1 GPX4
GRHPR GRID1 GRK5 GRWD1 GSDME GSKIP GSS GSTM1 GSTM2 GSTM3 GSTM4 GSTM5 GSTO1 GSTP1 GSTT1 GSTT2 GSTT2B GSTZ1 GTF3C3 GTPBP10 GUCY1A1 GUF1 GUK1 GYPC H1-0
H6PD HAAO HACL1 HADH HAGH HARS2 HBE1 HBS1L HDDC2 HDGF HDHD2 HDHD3 HDHD5 HEBP1 HEMK2 HEXB HEXD HGH1 HHATL HIBADH HIBCH HINT1 HINT2 HINT3 HIP1R
HLCS HMBS HMGCL HMGCLL1 HNMT HSD17B11 HSD17B12 HSD17B4 HSDL2 HTATIP2 HTR1A HTT HYI IAH1 IBA57 ICA1L IDH1 IDH2 IDH3A IDUA IFIT2 IFT122 IFT27 IGFBP2 IGLON5
IMMT IMPA1 IMPACT INPP1 INPP4A INPP5E IQCB1 IQGAP1 IRAG1 IRAG2 ISLR ISLR2 ISOC1 IST1 ITGA1 ITGA6 ITGAM ITPA ITPR1 IVD JAM2 JMJD7 KATNAL1 KCNJ9 KCTD10
KCTD21 KCTD5 KGD4 KHK KIAA0930 KIAA1217 KIAA1549 KIF21B KIFBP KRR1 KYAT1 KYAT3 L2HGDH L3HYPDH LACTB LACTB2 LANCL1 LARS2 LCLAT1 LCMT1 LDAH LETMD1 LGALS3 LGALS8 LHFPL2
LHPP LIAS LIG3 LIME1 LIMK1 LIN7A LIPT2 LLGL1 LMAN1 LMAN2 LMBRD1 LMCD1 LMO7 LMOD1 LMTK1 LNPEP LNPK LONP1 LPCAT2 LRP1B LRP4 LRPAP1 LRPPRC LRRC20 LRRC40
LRRC57 LRRC8A LRRC8B LRRFIP1 LRRK2 LSP1 LSS LTA4H LUZP1 LXN LY6H LYPLAL1 LYRM2 LYRM4 LYRM9 LYSMD2 LZTFL1 MACF1 MADD MAN2B2 MAN2C1 MANF MAP1S MAP4K5 MAP6
MBLAC1 MBLAC2 MBOAT7 MCAT MCCC1 MCEE MCTP1 MDP1 ME1 ME2 ME3 MEAK7 MECR MELTF MESD METTL26 MFF MGARP MGMT MGST1 MICAL1 MICAL3 MIF MIMS2 MIPEP
MIX23 MKRN1 MKRN2 MKRN4P MLEC MLF1 MLYCD MMAA MMAB MMS19 MMUT MNDA MOCS2 MOCS3 MOXD1 MPI MPZ MRAS MRE11 MRGPRF MRI1 MRM3 MRPL1 MRPL10 MRPL39
MRPL45 MRPL9 MRPS27 MRS2 MTAP MTERF1 MTERF4 MTHFD1 MTHFD1L MTHFR MTHFS MTIF2 MTIF3 MTPAP MTRF1L MTRR MVD MX1 MX2 MXRA7 MYCBP MYH14 MYO6 MYOM2 MYORG
NAA11 NAAA NADK2 NAE1 NAGK NANS NAP1L4 NAPA NAPB NAPRT NARS2 NASP NAXD NAXE NCOA7 NDUFA6 NDUFAF1 NDUFAF2 NDUFAF5 NDUFAF8 NDUFB9 NDUFS1 NDUFS6 NECAB2 NEK1
NEK4 NENF NFU1 NFXL1 NHERF2 NHLRC2 NID2 NIF3L1 NIPSNAP2 NIPSNAP3A NIPSNAP3B NIT1 NIT2 NKIRAS1 NLRX1 NME1 NME1-NME2 NME2 NME2P1 NME7 NMNAT2 NMNAT3 NMRAL1 NOPCHAP1 NOS1
NOSTRIN NPLOC4 NPM2 NQO1 NQO2 NRBF2 NRIP2 NRP1 NSF NT5C NT5C1A NT5C2 NT5C3A NT5C3B NT5DC3 NT5E NTM NTPCR NUAK1 NUB1 NUBPL NUCB2 NUDCD1 NUDCD2 NUDCD3
NUDT14 NUDT16 NUDT18 NUDT19 NUDT2 NUDT6 NUDT8 NUP210 ODR4 OLA1 OLFM2 OPALIN ORAI2 ORC4 OSBP2 OSBPL11 OSBPL8 OSCP1 OSTM1 OXLD1 OXNAD1 OXSR1 P2RX7 PACS1 PACSIN2
PACSIN3 PAFAH1B2 PAG1 PAK4 PALD1 PALM2AKAP2 PANK2 PANK4 PANX1 PARL PARS2 PAWR PBLD PCDH9 PCK2 PCMT1 PCP4L1 PCYOX1 PCYOX1L PCYT1A PDE1A PDE1B PDE2A PDE4C PDF
PDIA3 PDIA4 PDK1 PDK2 PDLIM2 PDLIM4 PDLIM5 PDPR PDXDC1 PDXDC2P PDZD2 PENK PEPD PEX6 PEX7 PFAS PFKFB3 PFKL PFKM PGAM2 PGAM5 PGD PGM1 PGM2 PGM3
PGP PGS1 PHGDH PHYHD1 PI16 PICK1 PIK3CD PIK3R4 PIP4K2A PIP5KL1 PISD PITPNC1 PITRM1 PLA2G4C PLCB3 PLCD1 PLCD3 PLCG1 PLCL1 PLD1 PLD2 PLEKHA1 PLEKHA2 PLEKHA6 PLEKHO2
PLGRKT PLIN3 PLIN4 PLSCR1 PLSCR4 PLXNA2 PLXND1 PML PMM2 PMPCB PNKD PNMA8B PNP PNPLA7 PNPO POGLUT1 POLDIP2 POMGNT2 PON1 PON2 PON3 POR PPA1 PPA2 PPAT
PPCDC PPID PPIL1 PPIL3 PPM1F PPOX PPP1R14C PPP2R5B PPP2R5C PPP3CC PPP5C PPTC7 PRDX1 PREP PREX1 PRICKLE1 PRKCA PRKCB PRKCD PRKG1 PRKN PRODH PRPF38B PRR7 PSAT1
PSEN1 PSMA8 PSMB3 PSMB4 PSMD5 PSMD9 PSMF1 PTER PTGFRN PTGR1 PTGR2 PTGR3 PTPA PTPMT1 PTPN11 PTPN18 PTPRF PVR PYCR3 PYGB PYGM PYHIN1 PYROXD1 QPCT QPRT
QRSL1 QTMAN QTRT2 RAB23 RAB24 RAB27B RAB29 RAB37 RAB3B RAB3C RAB3D RAB5C RABEP1 RABEPK RAD23B RALGPS1 RANBP6 RAPGEF3 RASA1 RASA2 RASA4 RASA4B RASAL1 RASGRF1 RASGRP1
RBBP9 RBP1 RCHY1 RCN1 RCSD1 RDH11 RDH13 RECQL REEP6 RELCH REPS1 RETREG2 RETSAT REXO2 RFK RFT1 RGS6 RHOT2 RHPN2 RHPN2P1 RIC8A RIDA RIGI RIMOC1 RIMS3
RINT1 RIOX2 RIPK2 RLBP1 RMDN1 RMDN3 RMND1 RNF141 RNH1 RNPEP RPA1 RPA2 RPAP1 RPE RPEL1 RPL13 RRM1 RRM2B RSU1 RTF2 RUFY1 RUVBL1 RWDD1 S100A1 S100A13
S100B SAMD4A SAMHD1 SAMM50 SARDH SARM1 SAT2 SCCPDH SCFD1 SCLY SCO2 SCRG1 SCRN1 SCRN2 SCRN3 SDF4 SDHA SDHAF4 SDR39U1 SDSL SEC14L2 SEC23A SEC23B SEC23IP SEC24C
SELENBP1 SEMA4D SENP8 SERAC1 SERGEF SERPINB1 SERPINB9 SERPINF1 SESTD1 SFXN3 SFXN4 SFXN5 SGTB SH3BGRL3 SH3GL1 SH3GL2 SH3PXD2B SHC4 SHD SHMT1 SHPK SIDT1 SIRAL1 SIRPA SIRT3
SIRT5 SLC10A4 SLC14A1 SLC15A2 SLC16A1 SLC16A7 SLC17A6 SLC1A4 SLC20A2 SLC22A23 SLC24A4 SLC25A11 SLC25A12 SLC25A13 SLC25A15 SLC25A19 SLC25A22 SLC25A24 SLC25A29 SLC25A32 SLC2A5 SLC2A8 SLC30A9 SLC33A1 SLC39A12
SLC39A14 SLC41A3 SLC44A2 SLC5A6 SLC6A17 SLC6A7 SLC7A6OS SLC7A8 SLK SMIM12 SNAP47 SNCG SND1 SNPH SNUPN SNX1 SNX15 SNX16 SNX19 SNX32 SNX5 SOD2 SOD3 SORBS3 SORD
SPAG7 SPATA20 SPR SPRED1 SPRYD4 SQOR SRPRA SRR SRSF2 SRSF9 SRXN1 SSBP1 SSTR2 STAC2 STAM2 STARD5 STAT6 STAU1 STEAP2 STK39 STMN4 STOM STON2 STRN STX17
STX1A STX4 STX6 STXBP5L STXBP6 SUCLG1 SUCLG2 SUGP1 SULT1A1 SULT1A2 SULT1A3 SULT1A4 SUMF2 SURF1 SUSD2 SUSD5 SV2C SVIP SWAP70 SYN3 SYNE1 SYNJ2 SYNM SYTL2 TAGLN3
TAMM41 TANGO2 TAOK3 TAPT1 TARS3 TATDN1 TATDN3 TBC1D1 TBC1D13 TBC1D17 TBC1D4 TBC1D9B TBCA TBCB TBCC TBCD TBCE TDRD7 TDRKH TECPR1 TECPR2 TESC TEX264 TFAM TFB1M
TFG TGFBRAP1 TGOLN2 THBS4 THEM4 THEMIS THG1L THNSL2 THOP1 THRAP3 THSD7A THTPA THUMPD1 THUMPD3 TIGAR TIMCC TIMM21 TIMM44 TIMM9 TIMMDC1 TIPRL TJAP1 TK2 TKT TM7SF2
TMA16 TMCC2 TMED5 TMED8 TMEM106B TMEM119 TMEM120A TMEM143 TMEM160 TMEM163 TMEM175 TMEM177 TMEM223 TMEM231 TMEM245 TMEM25 TMEM33 TMEM43 TMEM51 TMEM70 TMTC4 TNFAIP2 TOM1L2 TOP3B TPBG
TPD52 TPD52L1 TPMT TPP1 TPP2 TPPP3 TPRG1L TRAF3 TRAP1 TRAPPC5 TREX1 TRIM25 TRIM47 TRIM65 TRMT11 TRNT1 TRPM2 TRPT1 TRPV2 TSFM TSLIG3C TSPAN15 TSPAN2 TST TSTD1
TTC19 TTC38 TTC5 TTLL12 TTYH3 TUBA4A TUBA8 TXN TXNDC17 TXNDC5 TXNL4A TXNRD1 TXNRD2 TYK2 TYW5 UAP1L1 UBA2 UBE3B UBQLN4 UCHL3 UFL1 ULK3 UMPS UNC13C UNC45A
UPF3A UQCC6 UQCR10 UROS USP47 USP8 VAPB VASN VAT1L VAV3 VIPAS39 VPS13A VPS13C VPS35L VPS36 VPS4A VSTM2A VSTM2B VWA5A VWA8 WARS1 WARS2 WASHC2A WASHC2C WBP2
WDFY1 WDR41 WDSUB1 WIPF1 WIPF3 WIPI1 WIPI2 WWOX XRCC1 YARS2 YEATS4 YES1 YOD1 ZC2HC1A ZC3HAV1 ZDHHC20 ZMPSTE24

Study: PMC8130821
